Organism: Arabidopsis thaliana
Source: Plant Cistrome DAP-seq (O'Malley et al. 2016)
Assay: DAP-seq on native, methylated leaf genomic DNA
Peaks: 611
Target rule: peak summit from 1,000 bp upstream to 200 bp downstream of the gene start

Genes with a peak near their start (233):
AT3G18230, AT1G11640, AT5G50860, AT1G79915, AT3G58140, AT5G67430, LSU3, AT1G27060, AT1G63980, AT5G14730, AT3G04650, EIF3B-2, AT5G61412, AGL62, AT3G41979, AT2G25760, AT5G08780, AT1G15825, AT3G19630, PEX13, AT2G01023, AT5G43245, AT1G27135, ENODL7, PHT4;2,
AT3G18190, AT3G52765, SDH2-2, FRI, AT5G14720, AT1G64130, TRM25, AT4G31010, AT1G47900, PRMT10, LBD4, HAG1, AT1G11930, AT1G51370, AT5G65180, AT3G62120, AT3G08630, ENO1, MLO13, AT1G73320, AT2G13440, AT5G22150, AT5G67170, MKK5, AT5G27990,
HIT1, PP2-B1, ENODL19, AT1G53780, SLOMO, NAP12, AT1G53785, AT3G49490, RHA3A, AT1G56180, EPS1, AT1G14780, GCH, AT2G46308, AT1G29950, AT2G48080, AK-LYS1, AT1G19230, SCO1, AT3G21215, AT2G33180, AT3G48800, DAA1, AT1G30820, AT3G48810,
AT5G16235, EXO84B, AT5G55505, AT5G16860, IMD2, AT1G13820, CAT5, AT1G75000, AT1G78910, AT3G26720, AT1G27880, AT3G26700, XID, AGO3, HKL1, LSP1, AT3G44950, AT1G78760, AT5G27980, Tic20-I, ABO5, 2-Cys Prx B, AT2G31018, AT1G64120, PYL13,
FTRA1, E2F3, AT2G25800, RSW10, NTRA, CIPK7, CKX7, ORP1A, AT1G11630, XIF, AT3G50270, GSL1, AT1G33250, AT2G34970, ALKBH2, AT3G44830, AT3G05570, SLP1, AT2G32600, AT3G26580, SIGF, AT2G23100, UNE18, Phox4, AT4G02760,
IMS1, DRS1, ATPC2, AT2G04790, AT3G45770, PTR1, AT3G58600, AT4G25170, SK13, LBD11, OGG1, AT4G34310, AT1G80720, AT3G45880, MGT4, AT5G02090, CIPK4, AT1G04930, AT1G04445, AT5G04885, AT1G06840, ISPF, AT3G58610, AT2G20920, CSLB01,
AT1G29952, CIPK18, AT2G17442, AT5G25070, IMD1, AT3G29300, DEAR3, AT3G50790, AT5G09560, AT4G16748, AT2G20360, emb1796, SRO2, AT1G50510, AT1G47497, AT3G60410, AT5G01670, AT4G34265, CYP38, AT1G59850, AT2G28600, UBP18, AT5G40645, KEA2, AT5G48590,
AT5G25080, EIF2, AT3G23940, AT3G54630, B73, AT2G08986, RARE1, AT3G07910, SECE1, AT5G55508, AT5G22140, FBA4, UGT85A7, AT2G15580, FHY1, AT5G02430, AT1G16650, XXT4, PDE331, AT5G08770, AT2G23110, AT1G11540, CLL1, GAUT3, AT3G61010,
ENODL17, MYB119, AT5G64320, RPE, AT2G04090, SHW1, COL5, AT3G01705, MKS1, PK1, AT5G25800, TOM22-V, HVA22K, AT3G50140, AT3G02760, LCD, AT1G18680, AT2G01010, EXO70B2, TERT, AT1G29951, AT3G28330, AT5G55580, AT5G14680, AT5G43960,
AT1G48750, AT5G57410, AT2G34530, AT4G35910, AT4G13720, FAS2, FKBP15-2, AT1G04945

Regulon: ERF73 binding targets
Family: AP2EREBP
Product: Integrase-type DNA-binding superfamily protein
GEO sample: GSM1925109
